Organism: Mus musculus (genes given as human orthologs)
Source: Harmonizome dataset MPO Gene-Phenotype Associations
Set type: phenotype
Association: gene-phenotype associations from phenotyping studies of knockout mice
Measurement: association by various assays depending on phenotype

Genes (37):
AQP7 ARX CACNA1D CACNA1E DACH1 EIF2AK3 FAH G6PC3 GCG GCGR GDF11 GLIS3 HADH IL6 INS INSM1 ISL1 LEPR MIR375 NEUROD1 NEUROG3 NKX2-2 ONECUT1 PAX6 PCSK2
PDX1 PTF1A RAPGEF3 RIMS2 RIPPLY3 SEC23B SEC61A1 SEL1L SLC2A2 SOX9 SSTR5 TLE3

Gene list: abnormal pancreatic alpha cell morphology
any structural anomaly of the cells of the pancreas that secrete glucagon (Mammalian Phenotype Ontology, MP_0005216)
Link: http://www.informatics.jax.org/searches/Phat.cgi?id=MP:0005216
